Organism: Caenorhabditis elegans
Source: WormEnrichr library GO Biological Process AutoRIF
Set type: genes linked to the term through PubMed papers that mention both

Genes (15):
cul-1, ned-8, lig-4, rfl-1, ubxn-3, fsn-1, cand-1, cul-2, lin-23, rpm-1, cul-4, lrr-1, rnf-1, ufd-1, glr-1

Set: protein neddylation (GO:0045116)
